GO term: G protein-coupled receptor internalization
Species: Mus musculus
Database: Gene Ontology annotations
Description: The process that results in the uptake of a G protein-coupled receptor into an endocytic vesicle.
Identifier: GO:0002031
Synonyms: G-protein coupled receptor internalization
Parent terms: is a receptor internalization; part of desensitization of G protein-coupled receptor signaling pathway
Child terms with annotated genes: prostaglandin receptor internalization (1)
Aspect: biological process
Evidence codes: IBA biological aspect of ancestor; IDA direct assay; IEA electronic annotation; ISO sequence orthology

Genes annotated directly (7):
- Arrb2 (arrestin, beta 2): involved in, IBA; IEA; ISO
- Drd2 (dopamine receptor D2): involved in, ISO; IEA
- Pld2 (phospholipase D2): acts upstream of or within, IDA PMID:14718562
- Arr3 (arrestin 3, retinal): involved in, IBA
- Sag (S-antigen, retina and pineal gland (arrestin)): involved in, IBA
- Adm (adrenomedullin): involved in, IEA; ISO
- Arrb1 (arrestin, beta 1): involved in, IBA; IEA; ISO

Genes annotated directly: involved in, ISO (5):
Calca, Dnm1, Dnm2, Drd3, Grk4

Genes annotated directly: acts upstream of or within, ISO (5):
- Apela (apelin receptor early endogenous ligand)
- Apln (apelin)
- Aplnr (apelin receptor)
- Ghrl (ghrelin)
- Ghsr (growth hormone secretagogue receptor)

Further genes annotated to more specific terms (1):
Ptger3
